Organism: Homo sapiens
Source: Harmonizome dataset Pathway Commons Protein-Protein Interactions
Set type: interacting protein
Association: protein-protein associations from low-throughput or high-throughput protein-protein interaction data
Measurement: association by data aggregation

Genes (3):
- MAX (MYC associated transcriptional regulator X)
- MYC (MYC proto-oncogene, bHLH transcription factor)
- TAF1 (TATA-box binding protein associated factor 1)

Set: IFI30
interferon, gamma-inducible protein 30. The protein encoded by this gene is a lysosomal thiol reductase that at low pH can reduce protein disulfide bonds. The enzyme is expressed constitutively in antigen-presenting cells and induced by gamma-interferon in other cell types. This enzyme has an important role in MHC class II-restricted antigen processing. [provided by RefSeq, Jul 2008] (NCBI Entrez Gene Database, 10437)
Link: http://www.ncbi.nlm.nih.gov/gene/10437
